Activation of ATR in response to replication stress
Rattus norvegicus, Reactome, Enrichment Map gene sets

Identifier: 10183755
Note: members projected from human orthologs

Genes (35):
Atr, Atrip, Cdc25a, Cdc25c, Cdc6, Cdc7, Cdk2, Chek1, Clspn, Dbf4, Hus1, Mcm10, Mcm2, Mcm3, Mcm4, Mcm5, Mcm7, Mcm8, Orc1, Orc2, Orc3, Orc4, Orc5, Orc6, Rad1,
Rad17, Rad9a, Rad9b, Rfc2, Rfc3, Rfc4, Rfc5, Rpa1, Rpa2, Rpa3
